Freeman Sheldon syndrome
Homo sapiens, Enrichr library Rare Diseases AutoRIF Gene Lists

Set type: genes associated with a disease
Resource: https://amp.pharm.mssm.edu/geneshot/

Genes (19):
DHODH, BAD, TPM2, MYH3, TNNT3, PTER, SCARF2, DGCR2, NALCN, TPM3, MAGEL2, MYBPC1, PALM, CAST, NCAM2, MTM1, TNNI2, MARCO, TRIO
